Brugada syndrome 3
Drosophila melanogaster, Alliance of Genome Resources disease annotations

A Brugada syndrome that has material basis in heterozygous mutation in the gene encoding the alpha-1C subunit of the L-type voltage-dependent calcium channel (CACNA1C) on chromosome 12p13.

Identifier: DOID:0110220
Synonyms: BRGDA3
Parent terms: is a Brugada syndrome
Evidence codes: IEA electronic annotation

Associated genes (1):
- Ca-alpha1D (Ca[2+]-channel protein alpha[[1]] subunit D): implicated via orthology, IEA based on CACNA1C (Hsa)
